# Metacarpophalangeal synostosis

Organism: Homo sapiens
Source: Human Phenotype Ontology gene annotations

Fusion of a metacarpal bone with the proximal phalanx of the finger distal to it across the corresponding metacarpophalangeal joint.

Genes with this phenotype in their diseases (2):
- NOG (noggin): Proximal symphalangism (ORPHA:3250, frequent); proximal symphalangism 1 (OMIM:185800, very rare)
- GDF5 (growth differentiation factor 5): Proximal symphalangism (ORPHA:3250, frequent)

Further genes annotated to more specific terms (2):
- NONO (non-POU domain containing octamer binding)
- PQBP1 (polyglutamine binding protein 1)

Identifier: HP:0005880
Synonyms: Fused long bone of hand with innermost finger bone
Parent terms: is a Metacarpal synostosis; is a Abnormal metacarpophalangeal joint morphology
Child terms with annotated genes: First ray metacarpophalangeal synostosis (2)
